# glomerular endothelium development

Organism: Bos taurus
Source: Gene Ontology annotations
Aspect: biological process
Evidence codes: IEA electronic annotation

The process whose specific outcome is the progression of the glomerular endothelium over time, from its formation to the mature structure. The glomerular endothelium is an epithelial tissue that covers the internal surfaces of the glomerulus.

Genes annotated directly: involved in, IEA (4):
CD34, EDN1, EDNRA, PECAM1

Identifier: GO:0072011
Parent terms: is a endothelium development; is a glomerular epithelium development; part of glomerulus vasculature development
